NME2 (NME/NM23 nucleoside diphosphate kinase 2)
Homo sapiens, RegNetwork

Targets (12):
- HERC5 (HECT and RLD domain containing E3 ubiquitin protein ligase 5)
- VIM (vimentin)
- SVIL (supervillin)
- RORA (RAR related orphan receptor A)
- NME2 (NME/NM23 nucleoside diphosphate kinase 2)
- DNM1 (dynamin 1)
- TBXA2R (thromboxane A2 receptor)
- PPP2CA (protein phosphatase 2 catalytic subunit alpha)
- MOB4 (MOB family member 4, phocein)
- RORB (RAR related orphan receptor B)
- TERF1 (telomeric repeat binding factor 1)
- NME3 (NME/NM23 nucleoside diphosphate kinase 3)
